Organism: Homo sapiens
Source: Enrichr library Jensen DISEASES
Set type: genes associated with a disease
Resource: http://diseases.jensenlab.org/

Genes (9):
- CYS1 (cystin 1)
- EPHA4 (EPH receptor A4)
- EPHA7 (EPH receptor A7)
- FILIP1 (filamin A interacting protein 1)
- LHX1 (LIM homeobox 1)
- MCU (mitochondrial calcium uniporter)
- PTPRF (protein tyrosine phosphatase receptor type F)
- RUSF1 (RUS family member 1)
- SYNE2 (spectrin repeat containing nuclear envelope protein 2)

Set: Ureterocele
